# YBX2 (Y-box binding protein 2)

Organism: Homo sapiens
Source: ChEA3 tissue library, cervix
Content: genes co-expressed with the factor in samples of this tissue

Co-expressed genes (300):
EDARADD, SYCP2, ESRP1, HCG4, ANXA8, SERPINB7, SMC1B, AFAP1L2, COL17A1, SOX15, NTF4, ITCH, GOLT1A, PPP4R4, GINS1, CAV2, DEPDC1B, DLGAP5, MYO1B, CGB7, GCNT1, CAV1, CDC50B, CDH3, ATL3,
TP63, GALNT3, BNC1, MAJIN, PPP1R14C, OVOL2, PFN2, GALNT14, CGB8, AL590763.16, APCDD1L, TRNP1, IGF2BP2, FZD6, IGFBPL1, KDF1, STON2, NPBWR1, TJP2, ALCAM, EPCAM, ITGB6, P2RY2, CST6, TPT1P5,
PDLIM1, RAB38, GPR87, TSPAN1, EHF, BMAL2, YWHAZ, ITGA6, MYH16, DLK2, BMS1P15, HSPE1P3, VAPB, STEAP1B, C1orf116, ASIC2, RGS20, SEC14L2, PPP4R1, ACTBL2, LAMC2, ZBED2, ARHGAP29, CRYBG1, WDHD1,
GPR180, GCK, IRF6, S100A2, F3, CDS1, MELK, HSF2BP, ALDH1A3, NRCAM, ADGRF4, RPS26P4, FGFBP1, KCNS1, CDHR1, CYP24A1, BLCAP, C14orf39, ANXA2P1, PTBP3, GALNT12, FDX1P1, GSTCD, ARB2BP, GPR19,
KLF7, COL22A1, SLFN13, CDCA4, SUPT16HP1, EVA1A, STEAP1, CDKN3, TPT1P6, UBA6, IRX4, DSG2, KLF7P1, PHYHIPL, FAM167A, BEX1, C7orf57, STK24P1, PPIAP9, WNT7A, ELAVL2, CDK15, GPR39, ASAP2, PALS1,
CTCFL, S100A14, CTSV, ARSI, G2E3, FLRT3, RSPO4, AC087762.1, MRPL30P1, PTPN20, NHLRC1, EEF1A1P1, KRTAP2-3, RMI1, RP11-107F6.4, CD2AP, C1orf74, RP11-402P6.12, DCBLD2, AD000091.3, TACSTD2, TJP1, SLC2A9, MAP3K9, CTSC,
YWHAB, NEK2P4, RPL41P2, MATN3, CAMK2N1, SPCS3, HNRNPA1P26, RPSAP52, GPAT2, INPP4B, EXOC5, HACD2, MBOAT2, RAB22A, KCNQ5, XDH, DCUN1D5, RP11-478C6.6, MICAL2, GABRA5, PRNP, EPHB2, CYP2J2, TGFA, ATP11B,
HMGN2P31, CAB39, HMGA1P1, RP11-83M16.3, CGB2, RPL7AP28, ERCC6L, ARL4C, VSTM2L, QRFPR, BCRP4, EFNB2, GYG1P3, MGME1, NKX1-2, TMEM125, CLDN7, KRT19P1, RP11-665C16.9, CNTNAP3P2, ABCE1, PNLIPRP3, CTNND1, F11R, SH2D5,
UGCG, C18orf54, GRHL2, BIK, LHX6, HNRNPA1P8, CPNE4, MOB3B, HTR7, ZNF732, FUT8, BNIP3P17, CKAP2, OCIAD2, ANKRD20A10P, GSTP1, GS1-44D20.1, TMA16P1, SRC, TSPAN16, FAM3C2P, IFNLR1, MRGPRX3, ACTG1P11, ACTG1P2,
BTBD7, RIPPLY2, HMGA2, CXorf49, CXorf49B, KRT9, NETO2, TMTC3, PCNPP3, NET1, PRORP, GYG1P1, WTAPP1, CTAGE8, SLITRK6, BEX2, CLDN12, ESX1, LL0XNC01-221F2.2, AJUBA, TFPI2, OR2W3, STK17A, ADK, HOXA2,
SERPINB5, NIPAL3, RP11-420K14.3, GSK3B, EMB, PRKCI, ANXA3, G3BP1, MDFI, PPP2R5E, LAMA3, MTSS1, NAA20, FAM111A, EEF1A1P27, TBX18, PTHLH, PRKCQ, IFT52, WIF1, AC005336.4, NDFIP2, SERPINA5, FAM3C, STK39,
ZNF560, LRRC8C, LHX1, PPM1A, BNIP3P4, RP11-85G20.2, YWHAE, PLXNA2, ANXA2, CYCSP39, PLK4, SDR42E1, RPL29P19, SPINT2, TNFRSF6B, PLPPR5, AC004556.1, FRMD6, PSPC1P2, FGF5, EIF2S1, FERMT1, PAPOLA, AZIN1, LDHAP5
